# 4'-EPICHAETOVIRIDIN A

Organism: Homo sapiens
Source: DGIdb

Targets (6):
- POLH (DNA polymerase eta): DTC
- HSP90AA1 (heat shock protein 90 alpha family class A member 1): DTC
- PLK1 (polo like kinase 1): DTC
- ATXN2 (ataxin 2): DTC
- RAPGEF3 (Rap guanine nucleotide exchange factor 3): DTC
- KDM4A (lysine demethylase 4A): DTC
